# clathrin coat assembly

Organism: Macaca mulatta
Source: Gene Ontology annotations
Aspect: biological process
Evidence codes: IBA biological aspect of ancestor; IEA electronic annotation

The process that results in the assembly of clathrin triskelia into the ordered structure known as a clathrin cage.

Genes annotated directly (3):
- CLINT1 (clathrin interactor 1): involved in, IBA
- GAS7 (growth arrest specific 7): involved in, IBA
- HIP1 (huntingtin interacting protein 1): involved in, IBA

Genes annotated directly: involved in, IEA (11):
- C6H5orf47 (chromosome 6 C5orf47 homolog)
- PICALM (phosphatidylinositol binding clathrin assembly protein)
- SYNJ2 (synaptojanin 2)
- CALY (calcyon neuron specific vesicular protein)
- NSG1 (neuronal vesicle trafficking associated 1)
- EPS15 (epidermal growth factor receptor pathway substrate 15)
- NSG2 (neuronal vesicle trafficking associated 2)
- LOC703257
- SNAP91 (synaptosome associated protein 91)
- GAK (cyclin G associated kinase)
- CLTA (clathrin light chain A)

Genes annotated directly: involved in, IBA; IEA (4):
CLTC FCHO1 FCHO2 HIP1R

Identifier: GO:0048268
Synonyms: clathrin cage assembly
Parent terms: is a protein-containing complex assembly
